# methylcrotonoyl-CoA carboxylase complex

Organism: Arabidopsis thaliana
Source: Gene Ontology annotations
Aspect: cellular component
Evidence codes: IBA biological aspect of ancestor

A protein complex capable of methylcrotonoyl-CoA carboxylase activity. In mammals, it is a mitochondrial complex comprising a dodecamer of 6 alpha and 6 beta subunits: MCCC-alpha has a covalently bound biotin essential for the ATP-dependent carboxylation; MCCC-beta possesses carboxyltransferase activity which presumably is essential for binding to 3-methylcrotonyl-CoA.

Genes annotated directly (1):
- MCCB (3-methylcrotonyl-CoA carboxylase): part of, IBA

Identifier: GO:1905202
Parent terms: is a catalytic complex
